# heterochromatin

Organism: Drosophila melanogaster
Source: FlyBase phenotype annotations (phenotypic class, or the anatomical structure affected)

Genes whose perturbation gives this phenotype (4):
- CycE (Cyclin E): CycE<01672> PMID:12464435
- mus101 (mutagen-sensitive 101): mus101<lcd> PMID:11014818
- wapl (wings apart-like): wapl<3> (maternal effect) PMID:10747063; wapl<113> (maternal effect) PMID:10747063; wapl<2> (maternal effect) PMID:10747063
- SuUR (Suppressor of Under-Replication): SuUR<ES> PMID:9636184; SuUR<ES> PMID:12111334; SuUR<ES> PMID:11862456
